GO term: regulation of macrophage migration inhibitory factor signaling pathway
Species: Rattus norvegicus
Database: Gene Ontology annotations
Description: Any process that modulates the frequency, rate or extent of macrophage migration inhibitory factor signaling pathway.
Identifier: GO:2000446
Synonyms: regulation of macrophage migration inhibitory factor signalling pathway; regulation of MIF signaling pathway
Parent terms: is a regulation of cytokine-mediated signaling pathway
Regulates: regulates macrophage migration inhibitory factor signaling pathway
Child terms with annotated genes: positive regulation of macrophage migration inhibitory factor signaling pathway (2)
Aspect: biological process
Evidence codes: ISO sequence orthology

Genes annotated directly (1):
- Angpt1 (angiopoietin 1): acts upstream of or within, ISO

Further genes annotated to more specific terms (2):
Cd74, Cxcr4
